GO term: circulatory system process
Species: Gallus gallus
Database: Gene Ontology annotations
Description: An organ system process carried out by any of the organs or tissues of the circulatory system. The circulatory system is an organ system that moves extracellular fluids to and from tissue within a multicellular organism.
Identifier: GO:0003013
Parent terms: is a system process
Child terms with annotated genes: heart process (52); vascular process in circulatory system (76); blood circulation (149)
Aspect: biological process
Evidence codes: IEA electronic annotation

Genes annotated directly (1):
- UTS2R (urotensin 2 receptor): involved in, IEA

Further genes annotated to more specific terms (162):
A0A8V0Y409, A0A8V0YDX3, A0A8V0Z6Z5, A0A8V0ZHG0, A0A8V0ZHM1, A0A8V0ZUU8, A0A8V1A1B4, ABCB1LA, ABCC1, ACE, ACTC1, ADCY6, ADIPOQ, ADORA2B, ADRA1B, ADRA1D, ADRA2C, ADRB1, AGT, AGTR1, AGTR2, AGTRAP, ANK2, ANPEP, ATP1B1,
ATP6AP2, AVPR1B, AVPR2C, BCR, BMP6, BMPR2, CACNA1C, CACNA1D, CACNA2D1, CACNB2, CARTPT, CASQ2, CD36, CDC42, CDH5, CLDN5, COL1A2, CORIN, CSRP3, DLG1, DLL1, DMD, DNM1L, DOCK4, DOCK5,
DRD1, ECE1, EDN1, EDN2, EDN3, EDNRA, EDNRB, EDNRB2, ENPEP, F1NKG5, F5, FBN1, FERMT2, FGB, FGG, FLVCR2, FYN, GATA6, GCH1, GCLC, GCLM, GNA12, GNA13, GPD1L, GPR37L1,
GPX1, GRK2, GSN, HRH1, HRH2, HTR1A, HTR1B, HTR1D, HTR2B, HTR7L, ID2, ITGA4, ITGA9, ITGB1, ITGB1BP1, KCNE1, KCNE2, KCNE3, KCNE4, KCNE5, KCNH2, KCNJ2, KCNJ5, KCNJ8, KCNK3,
KCNQ1, KNG1, LOC101747873, LOC121111891, LOC427799, LRP5, MFSD2A, MYH7, MYL2, MYL3, MYL4, NOS1, NOS2, NOS3, NPPA, NPR2, OXTR, P02610, P2RX4, P2RY2, PDE3A, PKP2, PLVAP, PPCS, PRCP,
PREP, PTGS2, RAMP3, REN, RNLS, RYR2, S100A1, SCN4B, SCPEP1, SERPINF2, SGCZ, SLC27A1, SLC2A5, SLC5A1, SLC5A6, SLIT2, SNTA1, SVEP1, TBXA2R, TCAP, TJP1, TJP2, TJP3, TNNC1, TNNI2,
TNNI3, TNNT2, TPM1, TRDN, TRPV4, UTS2, UTS2B, VEGFA, WNK1, WNK4, WWTR1, YAP1
